Organism: Rattus norvegicus
Source: Gene Ontology annotations
Aspect: cellular component
Evidence codes: IBA biological aspect of ancestor; IEA electronic annotation; ISO sequence orthology

Genes annotated directly (3):
- ENSRNOG00000068353: part of, IBA
- Supt4h1: part of, IBA; ISO
- Supt5h: part of, IEA; ISO

GO term: DSIF complex
A heterodimeric protein complex formed of Spt4 and Spt5 proteins which is expressed in eukaryotes from yeast to man. DSIF is an inhibitory elongation factor that promotes RNA polymerase II transcriptional pausing, but can also stimulate transcriptional elongation under certain conditions, and may play a role in RNA processing via its physical association with mRNA capping enzymes.
Identifier: GO:0032044
Synonyms: 5,6-Dichloro-1-beta-D-ribofuranosylbenzimidazole sensitivity inducing factor complex; DRB sensitivity inducing factor complex; Spt4-Spt5 complex; Spt5-Spt4 complex
Parent terms: is a transcription elongation factor complex
